# extragonadal seminoma

Organism: Homo sapiens
Source: Harmonizome dataset DISEASES Text-mining Gene-Disease Association Evidence Scores
Set type: disease
Association: gene-disease associations from automated text-mining of biomedical literature
Measurement: association by text-mining

Genes (12):
- LRRC4C (leucine rich repeat containing 4C)
- SLC22A3 (solute carrier family 22 member 3)
- NUTM1 (NUT midline carcinoma family member 1)
- SOX17 (SRY-box transcription factor 17)
- ADGRV1 (adhesion G protein-coupled receptor V1)
- POU5F1 (POU class 5 homeobox 1)
- SALL4 (spalt like transcription factor 4)
- AFP (alpha fetoprotein)
- ALPG (alkaline phosphatase, germ cell)
- ALPP (alkaline phosphatase, placental)
- ALPL (alkaline phosphatase, biomineralization associated)
- NANOG (Nanog homeobox)
